Organism: Mus musculus
Source: Enrichr library MGI Mammalian Phenotype Level 4 2024
Set type: genes associated with a phenotype
Resource: http://www.informatics.jax.org/

Genes (9):
- Ptger3 (prostaglandin E receptor 3 (subtype EP3))
- Ptgs2 (prostaglandin-endoperoxide synthase 2)
- Il1b (interleukin 1 beta)
- Il6 (interleukin 6)
- Cckbr (cholecystokinin B receptor)
- Ucp1 (uncoupling protein 1 (mitochondrial, proton carrier))
- Ptger1 (prostaglandin E receptor 1 (subtype EP1))
- Trpv1 (transient receptor potential cation channel, subfamily V, member 1)
- Il1r1 (interleukin 1 receptor, type I)

Gene list: Impaired Febrile Response MP:0003829
